Gene list: cytoplasmic part (part 1 of 2)
Species: Homo sapiens
Database: Harmonizome dataset COMPARTMENTS Experimental Protein Localization Evidence Scores
Description: Any constituent part of the cytoplasm, all of the contents of a cell excluding the plasma membrane and nucleus, but including other subcellular structures. (Gene Ontology, GO_0044444)
Set type: cellular component
Association: protein-cellular component associations by integrating evidence from experimental studies
Measurement: association by data aggregation

Genes (4212):
MAP1B, GOLGB1, GOLM2, ZFPL1, CANX, BTF3, GRSF1, BCAP31, GORASP2, KTN1, G3BP2, PDIA3, GOLGA2, TUFM, CARS1, PABPC4, SERBP1, CS, HSPA9, HSPD1, USP10, FXR1, CHCHD2, NUDC, CALB2,
PDCL3, ATP5F1B, DIABLO, SHMT2, NCAPH, CAST, GCN1, KIF11, TMEM87A, RCN2, TOMM20, GOPC, PSMF1, CACYBP, GOLIM4, ZC3H15, LGALS1, HSP90B1, ACAT1, S100A6, ETFA, ETFB, EIF4G2, EIF4G1, SDF4,
TOMM70, LRPPRC, APOA4, LRRC59, PHB2, MDH2, COX20, CCN4, RNH1, MRPL45, ST13, TRAP1, CRYAB, AKAP1, RRBP1, CNTN5, NLRP14, GSDMC, DLGAP5, CAMKK2, CAMKK1, LPCAT2, LPCAT1, DLEC1, ALPL,
ETHE1, PSMB3, VPS13A, TMEM165, LIF, RPL12, MTARC2, TTC27, PDSS2, FKBP14, MAP1S, LMX1A, TGS1, G3BP1, CNRIP1, PPP1R13B, JPT2, OPTN, SERPINB5, RIPK2, PDCL, BEX3, SPDL1, KYAT1, COX5B,
MMAA, ALG5, RDM1, PC, CFAP157, LGMN, APEH, SLC25A31, STOM, PSMD10, EXOSC10, CALU, TRIM3, THRA, FMR1, CALCOCO1, CALCOCO2, MRPS9, SOS1, GNMT, YBX1, YBX3, FRYL, CTSF, EMD,
PDPR, GLUL, NFKBIE, USP14, FXR2, KLC4, CHCHD3, INTS10, TXN2, YWHAE, CHST12, BCORL1, RUSC1, CAMSAP1, LSMEM1, RRM1, TXNL1, DCTN6, KCMF1, TEFM, RNASEH2A, MAP4, DAAM1, AARS1, FAHD1,
RELA, ZNF598, GLO1, TTC19, TACO1, OCIAD2, KIAA0753, SEC14L5, IL18, VPS26C, LTA4H, AKR1B1, MAPK6, SYAP1, DDHD2, CSRNP2, RPS25, RPS20, RPS21, GLG1, CAGE1, CDKN3, KCTD20, CIAO2B, APBB2,
WDR1, PFKM, OXA1L, CKAP5, PCMT1, SH2D4A, PHAF1, FASN, KCNF1, GART, GARS1, TCIRG1, AKNAD1, YRDC, ABTB1, GLT1D1, SLC6A14, HMGCS1, RPL9, ACO2, PDXDC1, RARS1, PTGES3, C3orf18, TIGD1,
TIGD7, EPRS1, SCML1, CNKSR1, CACTIN, AHR, LAPTM4A, KLHL7, UBQLN2, FLNA, PRKCSH, PSMD8, PSMD4, CMC2, HDHD5, ATP2C1, MAN1A2, NMT1, PLAA, RNF111, B2M, LRPAP1, CDR2L, VIL1, GALK1,
GNA12, OGDH, LRRC46, KASH5, CHMP2B, ACBD3, RNF19B, CCDC6, MRPS28, MRPS22, ZNHIT6, ATP5ME, ME2, MAGEA11, CLPP, CLPB, KCNC2, LYSMD3, KPNA5, B4GALT1, PPP2R1B, HSPB1, PDCD5, HDLBP, ARFGEF1,
KARS1, ATP5IF1, VAPB, VAPA, CFAP95, BAG2, BAG3, USO1, TBC1D23, AK1, TBCB, LRRFIP1, IPO5, JPH4, SLITRK3, TST, FUT8, SFN, PIN1, ZC3H4, LCP1, PKM, CEP170, NCAPG, MIS18A,
CD81, BNIP3L, HARS2, CACNA2D3, LONP1, GRAP2, NDUFAF1, NDUFAF2, MAVS, DNAJB4, EVC, TJAP1, UQCRQ, PTPN1, PSMA5, SYNRG, LRIG3, TEX35, GSTP1, FAM114A2, AHSA1, TOMM6, TGM2, EIF3I, EIF3E,
PPP1R37, INPP5J, ANXA1, ANXA3, PYGL, SLC38A10, ZC3HAV1L, MMP15, CDAN1, TSC1, AMACR, UCHL1, FLNB, ICA1L, TXN, EPS15, LPP, CRELD1, GALNT2, IGF2BP2, NSFL1C, R3HCC1, PJVK, ASMTL, UPF3B,
SESN2, PDE8A, AFP, PRDX4, PRDX1, ACADM, ACAD9, FXYD5, TSC2, RCN1, RASGRF1, ECHS1, PITRM1, TOMM22, ERAP2, IDH3B, IDH3G, FLOT2, BSDC1, EXOC7, SSH3, ANKRD40, SPAG9, TMEM132C, HARBI1,
ZNF263, RAD51, MPP3, SPTB, VPS50, MAP2K4, GYS1, IKZF3, THSD1, DPYSL2, TMC3, CFLAR, RSPH3, LARP4B, VCP, MRPL28, DGLUCY, CTPS1, TTC1, GRPEL1, ERC1, CDK16, TBC1D4, PTCD3, UBE2I,
WWC1, LARP1, LARP4, LMLN, S100A2, TIMMDC1, LGI3, BRCA2, GTPBP8, POLQ, MAGED1, MAGED2, STC2, TRIM46, TRIM42, HMGN3, GCC1, TIMM9, KCNE5, NQO1, IGF2BP3, TDRKH, PER3, FSCN1, ASCC3,
TACC1, TACC3, RPL26L1, RPL35, RPL30, GPI, SENP2, SAMM50, EPS8, NAA16, NAA10, UBE2C, EIF5, ADGB, ANKRD34A, PRMT2IP, COA3, FBLN1, ZNF185, BORCS5, FLII, ARHGAP11A, SFXN3, CCT8, DLAT,
SEC61B, DOCK3, EIF5A, CLCC1, DRAP1, ZNF48, RCCD1, RPLP1, ABCF2, LRCH3, GARIN2, FASTKD4, CCN2, HADHA, FAM3C, MICOS10, SHC2, MARCHF7, ZNF800, GSTM3, TMF1, P4HA2, P4HA1, MRPL50, NF2,
ATXN2, SYNJ2BP, KPTN, NIBAN2, CCNB1, DDO, CASP8, AKT3, SPACA9, HROB, PDLIM3, PPFIA1, RTN4, HGS, RPAP3, OSBP, SPATA31F1, HOMER3, ATXN2L, PRMT5, THAP11, FLYWCH1, ADA, PLCG1, MTDH,
SLC46A1, ZNF200, PASK, MRPL41, SLC26A8, ARFGAP2, VWA5B1, BNIP3, EGFR, USP25, ADAMTS1, ARHGEF1, IMMT, MAPRE1, RNF216, ENAH, YARS1, ALDH4A1, LAX1, ZCCHC7, TUT7, RENBP, CHADL, AKT1S1, PLEC,
APOOL, NR3C1, MVP, CYB5R3, TGOLN2, STAU2, GOLGA1, GOLGA3, GOLGA4, GOLGA5, ZNF287, LDHB, DNM1L, AIP, LRGUK, XPNPEP1, EIF2B3, SWT1, CRYZ, AKAP9, DNAJC2, CDK5RAP3, BAD, ARHGDIA, TANC2,
SHC1, AHNAK, FRMD5, FRMD6, GPALPP1, DIPK1A, AAK1, DDX49, DNAI1, HINT1, MOSPD3, HDX, ARFGAP1, TXLNG, PPP2R5E, OAS3, RPS10, RPS14, GAPVD1, DMPK, RC3H1, WDR31, SLC25A13, CCDC15, COX6B1,
IRF9, BID, PPP1R42, PARK7, IDH3A, CSDE1, COL1A1, NSDHL, ARGLU1, CLGN, HSP90AB1, TAB3, TAB1, ANKIB1, AMPH, ICE2, PRKCA, RPL14, TOMM34, RPL10, RPL19, PI4K2B, SSBP1, ZNF23, CAPRIN1,
SLC9A5, CREB3L1, DUS2, IWS1, MARS1, CNOT3, CCDC124, DTYMK, MTFR1L, ZNF862, GSR, PABPC1, PCK2, PPM1K, AP3B2, NFKBIA, NUCB2, IL1R2, CDC50A, ARMC10, COPE, GPR132, HAL, RAI14, TMEM115,
SOAT1, LTV1, CCDC47, COASY, PCMTD1, CARMIL1, LAMTOR1, STRN3, GPSM2, ANAPC16, PILRB, HADH, KGD4, FH, CSK, TYW3, SCAMP2, GOLM1, HSP90AA1, RAB3C, PDCD6IP, HSPA6, HSPA5, CEP89, SRPK1,
SRPK2, TMEM44, GCA, PRPF40B, CYP51A1, IARS2, RPS6, RPS8, RPL24, RPL26, ATG7, LPIN2, SLC1A5, MIPEP, CFAP119, RGP1, TECR, UFL1, CNP, AHNAK2, OTUD5, OTUD3, SPRY3, PLEKHA3, STUB1,
CAPN1, PRRC2C, CDV3, FKBP4, FKBP3, SUDS3, PI4KB, OXSR1, SND1, RPL10L, USP2, PSPH, MYO5C, GBP5, KNOP1, STAT1, ALDOA, ZNF70, SPATS2, TCOF1, ITGA3, ITGA5, ITGA7, UFSP2, ITGAX,
ITGAV, SLC36A4, CRTAP, CPEB4, SRBD1, OPA3, AAAS, AAGAB, PRKAR2B, ITGA2B, PHACTR4, PHACTR2, TIMM44, SPG21, GSDMA, FBXL14, OIP5, PTPN18, PTPN12, TRAPPC6B, FOXS1, CHMP7, CHMP5, LRRC27, CIP2A,
MPDU1, LRRC20, LPCAT4, LPCAT3, TAGLN, CCDC174, CCDC175, BBOF1, EBP, SEC61A1, RAB3GAP2, RAB3GAP1, SGSM3, KDM1A, BTG1, SRD5A3, GGA2, FHOD1, PSMB4, TRIML2, SH3KBP1, SNAP91, PIMREG, CIBAR1, SYCE1,
TP53I3, RALBP1, ZNF830, SLC17A5, ITCH, COBLL1, ST7, IFT81, PPP3CA, MTCH2, MTARC1, TTC28, TTC24, TTC23, ENO3, OBSCN, SRRD, MCL1, SORBS3, ODC1, FKBP15, FKBP11, FBXO11, STEEP1, RADX,
RMI2, CCP110, SDR42E1, ALOX12B, EPB41L5, ACSS2, GSDME, LRRN1, PCNA, PCNT, DKK1, C14orf119, DNPH1, UFD1, ILF3, DENND2D, NGLY1, ZCCHC24, OTULIN, ANKS1A, ADAM17, U2AF1L4, NDEL1, FAM151B, CDC34,
CDC37, PGLS, DYNC1I2, SKA3, SKA2, PPP1R13L, PYY, LAMB1, LAMB3, LAMB2, MPHOSPH9, MPHOSPH8, MPHOSPH6, ASTN2, MGA, ADSS2, SAMD4A, SAMD4B, ZW10, RSRC2, ARHGAP40, CDC42EP3, CDC42EP2, CDC42EP1, ABI1,
TESC, IL24, TIMP1, ADCY6, ADCY9, CLBA1, XRCC1, MEIS2, C20orf96, ADCY10, BHMT, MCCC1, ACACB, ZDHHC3, LHPP, GLT8D1, BCL3, NPEPL1, CLMN, MTM1, SERPINB8, SERPINB1, SERPINB3, EXD2, ELP5,
ELP2, SPRYD4, SPRYD7, KLHDC1, HDDC3, SPATA12, C11ORF48, HFE, KCNJ5-AS1, ZNF213, RIN2, ZNRD2, ACTN4, ABLIM1, ARB2A, GSTZ1, SPART, NAPEPLD, CRYZL1, TMEM258, LYSET, SLC35F2, MPC1, TSPAN14, TSPAN15,
TMUB1, SYNCRIP, MMAB, PDXK, KLHL18, SLK, MEAF6, NOTCH3, DYNLT2B, RAPGEF1, RAPGEF3, SNRPD3, SNRPD2, NMBR, IFT46, PIERCE1, MARK4, IGBP1, TPD52L2, TPD52L1, EFCAB11, EFCAB13, EFCAB14, WDR13, WDR12,
USP9X, SPMIP3, KCTD10, KCTD17, KCTD18, H6PD, CHMP6, EEIG2, EEIG1, CFAP418, SSRP1, GPC2, GPC5, GPC6, ALDH3A1, ATXN3L, MYO19, ANAPC7, PSMD14, PSMD13, PSMD12, NMI, MOB2, CHPF, DHX29,
RFC2, DENND10, RAB27B, CYP2D6, TRIM8, TRIM5, TRIM7, PPA2, RMND1, CCDC171, SKIL, CYTH3, DPH3, SPAST, PAH, TRPT1, ARCN1, CEP128, EIF4EBP1, INTS11, RILPL1, RILPL2, C16orf46, LYPD5, RGS5,
MRPS7, MRPS5, IFI30, FAT3, AKR7A2, MARCHF10, PLCD3, H1-4, SOS2, CAB39, BCL2L14, BCL2L13, BCL2L12, ALDH1B1, BLOC1S6, SLC38A5, SLC38A7, NCOA3, NCOA7, SREK1, ERG, ERH, RTL5, DEXI, IDI1,
UBXN11, FCHSD1, HIGD2B, MESD, OSTM1, FANCG, FANCL, ADGRD1, CIAO3, MTX1, LIAS, CDPF1, WWP1, CTSH, CTSV, AFF4, UBA5, UBA3, UBA1, PWP2, PWP1, PHF20, GPR61, RPAP2, SDS,
POGZ, PRUNE2, NFKBID, BLTP2, PDGFC, VAV1, PYGO1, SYNGR2, USP6NL, USP11, USP15, USP18, INPP1, UBAC2, UBAC1, RHBDD2, CHCHD5, ZNF510, ZNF516, HNMT, TMTC2, TSPYL2, VWF, FOXP4, NRP1,
STRAP, UBL4A, SIGLEC10, KIFC2, PROS1, NCKAP5L, PLPBP, AGAP2, YWHAB, YWHAG, FCRLB, CHST11, CHST10, ROCK2, LRRC7, MORN4, PLD2, RRP8, DOCK1, ZNF75D, ACSBG2, TNFRSF12A, SCUBE2, SMIM14, PPIG,
PPID, PPIB, DCPS, PTHLH, THEMIS2, PIR, ANKRD52, ANKRD50, KBTBD7, KBTBD4, ARL3, ARL2, ARL6, RRM2, TSR3, TSR2, PIDD1, RWDD2A, SLC4A7, SLC4A2, DCTN2, DCTN3, KNTC1, BROX, MXRA7,
IGSF3, ITGB2, ITGB5, ITGB7, ITGB8, SLC37A1, KCNA10, NRDE2, MAP3K20, ALDH5A1, SPTY2D1, TCTA, CLYBL, AHI1, C1QBP, ABCB1, ABCB7, ABCB6, ABCB8, GADD45B, ZYG11B, ZNF276, MAML2, HERC3, HERC6,
PRR33, SHFL, OSBP2, LRP4, STIM1, MAP2, MAP7, SERPINI1, C6orf132, EBPL, TOM1L2, ANKMY1, ANKMY2, MYCBP2, TBX2, EED, MAPKAPK5, PDHX, SAMD9, LRRC14, LRRC10, CCDC106, TTC21B, SPATA9, AFG2A,
NTMT2, FGFR1OP2, ARFRP1, PPHLN1, TRAPPC9, TRAPPC8, TRAPPC1, TRAPPC3, TRAPPC4, TSLIG2, WDCP, FOXM1, GDAP2, NADSYN1, CDCA2, CDCA7, CDCA8, SPRED1, SPRED2, RELB, KLK5, COPS8, ZNF599, FDFT1, FAM135A,
FBXL20, SSB, TSEN54, GALNS, TTC17, EPGN, SLC31A2, DALRD3, INF2, PROK1, PTDSS1, PTDSS2, ZEB1, FBXO45, FBXO43, SFRP5, KIAA1217, COL6A1, WBP1, TCEAL9, KLK10, PCM1, LRRK1, MRPL10, MRPL17,
SNCG, SNCB, RNF126, RNF125, RNF121, RTRAF, GPN3, NBN, NFKB1, NFKB2, SIAH1, PDZRN3, DDX24, TWSG1, P2RX4, HSPBP1, RMDN2, RMDN3, DENND1C, DENND1B, DENND1A, DIS3, BAP1, TUT4, RTL4,
PTGR1, IFRD1, CEP112, BPNT2, CHKB, MRI1, MAPK1IP1L, DST, DSE, PDAP1, SLC22A23, ZNF81, SCARF2, DOCK2, IMMP2L, NFATC4, GFER, CYP26B1, VPS53, SNW1, CDKN2AIP, OCIAD1, SH3GLB1, TEKT2, SEC14L1,
KRT6B, IL13, IL15, EFHD2, ZDHHC20, MS4A8, ZNF140, DNTT, ZNF146, SOD1, PKIG, NIT2, TYSND1, KANSL1L, LIAT1, NUP153, THNSL1, SYNPO, ALMS1, ATRNL1, MBTD1, HSCB, ZNF428, CCDC181, CCDC186,
P2RY11, WNT7A, COX6C, BUB1, OGT, TMEM134, C19orf44, XK, COQ5, FCHO1, PNPO, LIMCH1, CLDND1, RIC8B, PHF7, PHF2, RPS26, RPS24, RPS23, RPS28, RPS29, ATRX, CHMP1A, PREB, PREP,
ENTPD5, TNFRSF10A, PROCR, KIF3B, STAMBP, CGB8, CGB7, CGB2, USF3, EMP2, TMSB4X, SVBP, CCDC22, CCDC24, KCTD21, APBB3, WDR7, WDR6, WDR4, DIAPH3, SNX33, HSD17B1, PEBP1, CEP192, TNFRSF21,
PROSER2, HTATIP2, SLX4IP, SLC29A1, DDI2, GNL3L, RFC1, CBX7, CBX6, CBX4, CBX1, ACADSB, DNAJC15, SHOC2, ERCC1, ERCC2, KDF1, MRPS15, MRPS14, MRPS11, MRPS10, PFKL, PRIMPOL, THOP1, CLEC4G,
CLEC4E, SSR1, SSR3, CTTNBP2NL, FASTK, B9D1, PAGE1, RPP25L, PLAAT1, CKAP4, BCL2L1, NEGR1, AFAP1L1, SLAIN2, CPA2, CPA4, ARG2, BAIAP2L1, PLGRKT, TADA1, SRP54, KDM8, SRA1, SPATA7, SPATA6,
PTRH2, CTBP2, MFSD11, MFSD12, CD99L2, FRAT2, SIGIRR, MTIF3, MTIF2, FAM20C, AGGF1, ARL2BP, CHM, RINT1, SERINC1, AJM1, KXD1, CIPC, RPS6KB1, TRADD, RPS6KB2, OTUB1, NPTN, DCAF7, POLR3F,
POLR3G, POLR3K, MTPAP, CDK11A, SCRN3, SCRN2, SCRN1, TMEM205, OAZ2, DVL2, DVL3, EEF1D, IL20RA, RPL8, RPL4, RPL5, RPL3, SCD, TMEM68, UGT8, PAXBP1, ZNF622, APAF1, BRWD3, ACVR1,
HOOK2, HOOK3, ZSCAN12, ZSCAN16, WDR41, MKRN1, ACO1, MKRN3, MKRN2, C1orf159, CFAP107, KIF21A, PRKD1, PRKD3, ITM2B, KLF7, KLF5, KLF9, MCTS1, REST, SFSWAP, POU1F1, ADNP2, ZNF540, ZNF543,
MAP3K19, ZNF549, VPS29, NMT2, PHGDH, CCAR1, CEP15, TIGD4, KIAA1958, MRPS18C, AMOTL1, DNAJC13, DNAJC11, DNAJC18, EDF1, SCML2, IER3IP1, EME1, PCNX2, METRN, HARS1, FIS1, ZMIZ2, RNFT1, ELOF1,
MFHAS1, DGCR8, ZNF782, ZNF787, ZNF786, SMIM20, RHOT2, UBE3B, UBE3C, UBE3A, MTFR1, MTFR2, GLOD5, GLOD4, GCH1, CNKSR2, TBC1D16, TBC1D15, AUTS2, ELP1, MXI1, SCFD1, FAM222A, MEN1, OTUD7A,
TTI2, TTI1, QSOX2, QNG1, ESYT2, EVA1B, EVA1C, LAYN, GPBP1, MAT2A, KNL1, COPS9, KLRB1, GUCY1B1, AAMDC, RACK1, FHL1, PAWR, TYMSOS, KCNS3, ARHGAP42, DARS1, GLRX5, GLRX3, PIH1D2,
PIH1D1, S100A10, S100A13, S100A16, MAMDC4, SYNE1, OTC, UBQLN1, ULK4, TNR, SV2A, GRB14, HSD17B13, HEATR5B, ARNT2, EFCAB7, PSMD5, PSMD3, SPIRE1, DKK3, SPIRE2, CEP350, TCEANC, RAD54L2, HDAC5,
HDAC7, TMEM161A, CST6, CSTA, CMC4, SRCAP, CEBPE, CRNN, TOMM40, EPB41L4B, CERS6, CERS2, CERS3, TFB2M, MAN1A1, PRDM4, IKBKG, SYNC, MGME1, ZFAND2B, MAN2A1, SYN1, DDX60, C18orf63, MALT1,
DNAH14, EDN1, EDN2, UBE2L6, PREX1, NOL4L, STON2, RGS14, SAMTOR, TEX47, BTN2A2, TTLL12, PLAU, NSL1, DENND4B, TIPRL, SMAD7, GOLPH3L, SMAD1, CUEDC1, CUEDC2, CNPY3, APP, APC, TARS2,
IGFBP7, CLIC4, CLIC3, ZNF7, ZNF2, ZNF8, SBDS, NSUN5, NSUN6, BRD8, BRD4, ZSCAN9, ZSCAN2, DNAJB12, DNAJB14, VILL, ATOSA, ATOSB, CFAP36, ASAP1, ASAP2, CSNK1G2, TM2D3, OGFRL1, RSBN1,
ARHGAP23, ARHGAP22, ARHGAP26, ARHGAP29, RBFA, IL4R, DYNC1LI1, EFHC1, ABCG1, PKD2, KCNK6, SH3BGR, VWDE, MFGE8, DAZL, MAU2, UBFD1, BIN1, TFG, CTNNBIP1, LRRC42, LRRC47, FNDC9, DRC12, PCED1A,
CNTROB, MANSC1, ATP6V0A4, ATP6V0A1, ATP6V0A2, ATP5F1A, PODXL2, NANS, LMNA, BDH1, SPG11, MARCKS, TMEM109, SLC38A12, STAT6, COIL, CCM2, KRT2, KRT7, DACT2, TMCC3, SPTBN1, TFAP2A, CRABP2, RPA1,
CHMP2A, RREB1, CFAP410, GP1BA, ALDH18A1, GLB1, PYCARD, YAF2, EIF5A2, UBE2D4, UBE2D2, UBE2D1, EDNRA, EDNRB, APOB, APOO, VCF1, CCDC50, CCDC51, CCDC57, MIX23, NUFIP2, FBXO34, FBXO38, MBOAT2,
ALAS1, KIAA0513, CDCA7L, APBA2, MORC2, GPATCH2L, TTBK2, ZNFX1, HYLS1, DFFA, MRPL42, MRPL40, MRPL47, MRPL44, TRIP6, NEK2, NEK9, DHPS, CCDC8, STBD1, STAB2, TRMT2A, AURKA, ACADVL, CHN1,
CAV1, SKAP2, SKAP1, MRPS26, MRPS25, MRPS23, ZHX2, PHOSPHO2, STK11IP, NFS1, DEK, MANEA, GBA2, DMAC2L, ATP5PF, ATP5PD, ATP5PO, MPZL3, MET, DTWD2, CPD, CPQ, KRT18, ZFP69B, TM9SF3,
SPATS2L, MEPCE, ACAA2, PLA2G4A, CMTM6, CMTM4, NDUFA12, NDUFA13, ALDH1L2, GNG2, RASGEF1A, SMYD4, MTO1, LYSMD4, OMG, JHY, HSF1, KPNA6, KPNA3, KPNA2, KPNA1, B4GALT3, SULT2B1, MTCL2, DOHH,
CHAC2, ZMYND10, ZMYND19, KRTAP25-1, PBXIP1, LIG4, NAV3, LIG1, MRM3, BARHL2, ZKSCAN1, ZKSCAN8, TMEM181, SLC68A1, TMEM187, TAF7, TAF6, TAF4, HMOX1, HMOX2, FNIP2, PRUNE1, RIOX2, ARFGEF2, ITPRID2,
MACO1, TMEM53, ZNF670, SNN, ACLY, MGST1, LSR, LSS, PRSS54, FOXO1, ANGEL2, DHRS7B, MANBAL, EIF4E2, WDR70, WDR77, PRPF3, PCF11, ZFP64, C5orf15, CZIB, CALML5, CALML4, PDGFRB, RELCH,
FAM234B, NDOR1, AGRN, RUFY1, RUFY3, TRIM25, TRIM21, DNAJC28, ATXN10, RAP1GAP2, ECM1, NAP1L5, ABHD5, TWF1, AKAP11, AGO4, FAM120B, FAM120A, MAPK12, ASH1L, PICK1, LPXN, NUP43, PPCS, PTPA,
C1RL, WDFY3, ANKRD37, ANKRD39, MECR, AK9, TBCC, BCKDK, EXOSC7, EXOSC4, SKP2, SKP1, IFI16, TFIP11, SUN3, OMA1, C5AR1, TNRC6A, CARD8, CARD6, ADIRF, AHCY, PARN, PARL, DDX6,
DDX1, ZNF211, IPO4, STOX1, SHLD1, GABPB2, GABPB1, PAQR7, CMPK2, ALDH6A1, DUS4L, TYK2, SLITRK5, PAPPA, LDAH, CEP70, CEP72, TANK, SMG9, GREB1L, POTEJ, POTEI, POTEF, ARMCX6, ARMCX5,
ARMCX3, VPS9D1, PAFAH1B2, STARD13, STARD9, BLVRB, TBCEL, PUS1, PUS3, NOP58, ETS1, CHRM1, GLRX, MMP9, MMP2, TRAPPC2L, NGDN, USP38, USP31, SHMT1, PPFIBP1, SAAL1, BLTP3A, UBAP2L, TNRC18,
REV1, CTNND1, ZNF532, QSER1, SMOX, NPAS3, NPAS2, AP4E1, SNRNP40, C18orf54, CCDC28A, FSTL5, FSTL1, GSK3A, MSTO1, AKR1A1, RNF220, HECW2, FGF13, TFAM, TMX1, DAZAP1, APRT, LACTB, PUM2,
ZC3H8, ZC3H3, CIAO2A, ERAL1, APOL6, APOL2, APOL1, RPP14, URGCP, XYLT2, PDE5A, ITPK1, COMTD1, MXD1, ASL, RPRD1A, CIAO1, PARP4, TRPM2, EPN2, BCAS4, CD83, ZBED5, SCAND3, GALNT11,
GALNT18, LIMK1, AFG3L2, KIAA0825, PIK3R3, RBKS, NCAM1, CGN, SLC71A2, REEP4, SREK1IP1, ARL6IP6, ARL6IP5, ARL6IP4, FER, SEC31A, SQLE, SPTLC2, SPTLC1, DGAT1, NDUFAF4, TIMM50, SYTL5, SYTL4, SYTL2,
MTRR, IL10RB, ECD, IPPK, CELSR2, LRRC39, SVIL, FLCN, THEM6, PTPN4, C10orf90, AGBL5, AGBL3, EVI5L, AKAP8L, SLC7A6OS, ENKD1, AGPAT5, OSTF1, UBR5, UBR4, CCNC, NCKAP5, NCKAP1, CDC25B,
CDC25A, ZNF821, LRIG2, LRIG1, CLPTM1L, ZNF317, SDHA, SMG7, SMG6, GRWD1, IFNE, GMIP, CAPZB, TOMM5, GLMN, TTC33, TTC32, TTC31, SKIC3, TTC38, GEMIN8, GEMIN5, KRABD3, KIF18A, KIF18B,
EIF3J, EIF3M, EIF3A, EIF3B, UBTD1, TUBD1, SDSL, DNAJB9, DNAJB6, DIDO1, RNF145, RNF146, PPP1R3B, NTAN1, INPP5B, MSANTD2, VPS37A, HOMEZ, CASK, ADAM23, TTF1, CBR3, ANXA4, MEST, SASS6,
CPT2, PYGB, PMS2, SLC19A2, NXF1, FAF1, PGM3, CDC20, LIN54, PPP1R12A, MAP3K21, KCTD3, KCTD6, BICRAL, PXN, ESF1, USPL1, UPF3A, UAP1L1, ZFYVE16, MMP16, MMP10, ZC2HC1A, MMACHC, TCN2,
SCLT1, CPOX, RIOK3, RIOK1, PFN1, IL32, IL33, HMBOX1, COX14, ERAP1, RIGI, DDX51, DDX55, GATB, EGLN1, DNAH6, GPR17, HSD17B10, FAAP100, C17orf75, GTF2A1, RPE, BPTF, SYMPK, SOX30,
CDC14A, SS18L2, UCHL3, ZNF407, ZNF408, PRELID1, FAM171B, PPP6R2, PPP6R3, PPP6R1, FLNC, SIAE, LANCL2, DCAF13, DCAF16, TRMT10C, SLC35E1, UROS, HMMR, RPRD2, KLHL20, PSMD9, GGH, CHRDL2, C2CD2L,
CDC23, SGMS1, PRC1, LMCD1, ZNF641, GTPBP10, ZNF394, ZNF395, ZNF397, POPDC3, SPIN4, IFT57, DDAH1, ARL4C, GLE1, JAM3, GALNT6, NLRP2, WDR26, KIF1B, KIF1C, ZFP30, PGGHG, SPATC1L, LAS1L
